Gene group: Signal recognition particle gtpases (SRPGTP)
Species: Drosophila melanogaster
Database: FlyBase gene groups
Identifier: FBgg0001565
Parent terms: subgroup of Gtpases (GTPASE)

Members (3):
- Srp54k (Signal recognition particle 54k)
- SrpRalpha (Signal recognition particle receptor alpha)
- SrpRbeta (Signal recognition particle receptor beta)
